MLLT10P1
Homo sapiens, miEAA, NPInter mature

microRNAs (7):
- hsa-miR-147b-3p
- hsa-miR-28-3p
- hsa-miR-4458
- hsa-miR-4500
- hsa-miR-455-3p
- hsa-miR-494-3p
- hsa-miR-877-3p
